# Estrogen receptors (ESR)

Organism: Homo sapiens
Source: HGNC gene groups

Members (2):
- ESR1 (estrogen receptor 1)
- ESR2 (estrogen receptor 2)

Identifier: HGNC group 2077
Parent terms: subgroup of Nuclear hormone receptors (NR)
